# dihydropyrimidinase deficiency

Organism: Danio rerio
Source: Alliance of Genome Resources disease annotations
Evidence codes: IEA electronic annotation

A pyrimidine metabolic disorder characterized by a defect in the degradation of uracil and thymine resulting in elevated levels of 5,6-dihydrouracil and 5,6-dihydrothymine in urine that has material basis in homozygous or compound heterozygous mutation in the DPYS gene on chromosome 8q22.3.

Associated genes (1):
- dpys (dihydropyrimidinase): implicated via orthology, IEA based on DPYS (Hsa)

Identifier: DOID:0111629
Synonyms: DIHYDROPYRIMIDINURIA; DPH deficiency; DPYSD; DPYS deficiency; DPYS-RELATED CONDITION; DPYS-RELATED DISORDERS
Parent terms: is a autosomal recessive disease; is a pyrimidine metabolic disorder
